beta-carotene 15,15'-dioxygenase activity
Bos taurus, Gene Ontology annotations

Catalysis of the reaction: all-trans-beta-carotene + O2 = 2 all-trans-retinal.

Identifier: GO:0003834
Parent terms: is a oxidoreductase activity, acting on single donors with incorporation of molecular oxygen, incorporation of two atoms of oxygen
Aspect: molecular function
Evidence codes: IBA biological aspect of ancestor; IEA electronic annotation

Genes annotated directly (3):
- BCO1 (beta-carotene oxygenase 1): enables, IBA; IEA
- BCO2 (beta-carotene oxygenase 2): enables, IBA
- RPE65 (retinoid isomerohydrolase RPE65): enables, IBA
